RPS13
Homo sapiens, Enrichr library BioPlex 2017

Set type: proteins that physically interact with the named protein or belong to its complex
Resource: http://bioplex.hms.harvard.edu/

Genes (12):
RPS14, RRS1, RBM34, ZC3HAV1, PPAN, MAGEB10, CNBP, PRR11, WDR46, RPL30, MACROH2A2, DGCR8
